Rpa1
Mus musculus, miEAA, TransmiR Transcription factors precursor

microRNAs (12):
- mmu-mir-1904
- mmu-mir-290b
- mmu-mir-292b
- mmu-mir-3076
- mmu-mir-3964
- mmu-mir-5108
- mmu-mir-5121
- mmu-mir-582
- mmu-mir-6236
- mmu-mir-7023
- mmu-mir-7094-1
- mmu-mir-879
